Organism: Homo sapiens
Source: Enrichr library CellMarker 2024
Set type: marker genes of a cell type
Resource: http://bio-bigdata.hrbmu.edu.cn/CellMarker/

Genes (12):
CCR7 CD4 CEACAM5 CSPG4 MCAM MITF MLANA NGFR PMEL SALL4 TYR WFDC2

Set: Cancer Cell Peripheral Blood Human
